positive regulation of dendritic spine development
Homo sapiens, miEAA, miRPathDB GO Biological process mature

microRNAs (2):
- hsa-miR-100-5p
- hsa-miR-21-5p
